Organism: Homo sapiens
Source: Human Reference Atlas ASCT+B tables
Organ: allen brain
References: Siletti, Kimberly et al. 2022. "Transcriptomic diversity of cell types across the adult human brain." bioRxiv. https://doi.org/10.1101/2022.10.12.511898; https://doi.org/10.1101/2022.10.12.511898

Gene markers (4):
AC005150.1, RP11-537P24.1, RP11-320L2.1, LINC02263

Cell type: DLIT_144, allen brain
Located in: cerebral cortex
